GOBP_AMINOPHOSPHOLIPID_TRANSLOCATION
Homo sapiens, MSigDB 2026.2.Hs, GO biological process

aminophospholipid translocation

Exact source: GO:0140331

Members (7):
- ATP11A (ATPase phospholipid transporting 11A)
- ATP11C (ATPase phospholipid transporting 11C (ATP11C blood group))
- ATP8A1 (ATPase phospholipid transporting 8A1)
- ATP8A2 (ATPase phospholipid transporting 8A2)
- ATP8B1 (ATPase phospholipid transporting 8B1)
- CDC50A (cell division cycle 50 P4-ATPase accessory subunit A)
- CDC50B (cell division cycle 50 P4-ATPase accessory subunit B)
